Organism: Homo sapiens
Source: Probes & Drugs

Targets (4):
- HTR1B (5-hydroxytryptamine receptor 1B): biochemical pActivity 7.33; cellular pActivity 7.38
- HTR1D (5-hydroxytryptamine receptor 1D): biochemical pActivity 9.3; cellular pActivity 9.16
- HTR2A (5-hydroxytryptamine receptor 2A): biochemical pActivity 5.36
- HTR1A (5-hydroxytryptamine receptor 1A): biochemical pActivity 8.27

Compound: L-760790
